Organism: Homo sapiens
Source: Probes & Drugs

Targets (8):
- LIMK2 (LIM domain kinase 2): inhibitor; biochemical pActivity 7.2
- ABL1 (ABL proto-oncogene 1, non-receptor tyrosine kinase): inhibitor; biochemical pActivity 8.11
- BLK (BLK proto-oncogene, Src family tyrosine kinase): inhibitor; biochemical pActivity 6.72
- MAP3K20 (mitogen-activated protein kinase kinase kinase 20): inhibitor; biochemical pActivity 8.25; cellular pActivity 8.4
- LIMK1 (LIM domain kinase 1): inhibitor; biochemical pActivity 7.64
- RIPK2 (receptor interacting serine/threonine kinase 2): inhibitor; biochemical pActivity 7.24
- FLT3 (fms related receptor tyrosine kinase 3): biochemical pActivity 6.28
- LCK (LCK proto-oncogene, Src family tyrosine kinase): inhibitor; biochemical pActivity 6.8

Compound: ZAK-IN-1
